KLF5 (KLF transcription factor 5)
Homo sapiens, ChEA3 tissue library, retina

Content: genes co-expressed with the factor in samples of this tissue

Co-expressed genes (300):
GJB5, B3GNT3, FOXC1, TRIM29, PERP, AQP3, LYPD3, SLPI, SCARA5, RASSF5, SERPINB5, TNS4, PTK6, TGM1, PLAAT2, EHF, TGFBR3, ELF3, DSC3, VAMP8, MAL2, RBBP8NL, SCNN1A, IL20RB, TACSTD2,
EVPL, FGFBP1, ST14, VIT, GJB2, ANGPTL7, CLCA2, CCL21, MYOC, DSP, KRT12, MMP10, COL17A1, KRT5, SACK1B, HCAR2, UPK1B, ADH7, KRT24, APOD, IL1RN, GALNT3, CHI3L2, KIAA0040, CALML3,
PPL, AQP5, TSPAN1, RHOV, PLA2G2A, CRYBA1, GJB6, APOBEC3A, SLURP1, S100A14, CRYBB2, SCEL, DMRTA2, KERA, MUC21, BFSP1, CRYBA2, LAD1, CLCA4, AQP7P5, IGHV4-55, CRYBA4, CRYGS, CEACAM6, MIP,
DSG1, ANXA8, KRT13, DSC2, GPR87, KRT3, CHI3L1, UPK3BL1, HCAR3, ESRP1, CSTA, SERPING1, EMP1, FAM3D, IGHV1-58, MPZL2, ETNPPL, ALOX15B, CEACAM5, CRYBB3, GJA8, CXCL17, FOXE3, BFSP2, GJA3,
CRYBB1, CRYAB, KRT17, C1orf116, MUC1, TP63, LGALS7, S100A4, KLF9, PI3, CLDN8, RARRES1, GPR15LG, LENEP, IVL, IFITM1, ALDH3A1, CFB, GPHB5, CAPNS2, FA2H, CALML5, MMP3, TMPRSS11D, DSG3,
LYVE1, VGLL1, TMEM100, TMEM114, CLDN7, EMILIN2, MARCO, CNFN, OSR2, PLD1, S100A9, SLC34A2, HSD11B1, OPTC, PITX2, SERPINB3, STAT5A, HCG22, ZNF750, AGR2, SLC6A14, KRT14, ERICH5, ITGB6, LGSN,
AL031664.1, S100A2, MYH11, LIM2, DUOXA1, PTPN6, SAA1, GNA15, SYT8, RP11-597M17.2, TRAV28, GJB3, LGALS7B, FAM20A, MLANA, CBLC, TGFB3, HSPA2, IRF6, TMPRSS4, BOC, AEBP1, LMX1B, GALM, RP11-597M17.3,
ATP6V1C2, XDH, MSMB, UGT1A3, RP11-380D15.2, MFSD6L, KRTDAP, ANGPTL5, CRNN, PLA2G4A, LY6D, ETS2, PLVAP, MSLN, OVOL1, BICDL2, OR7C1, CRYGB, SPRR3, PDE1A, KRT15, MYOCD, CAMP, CRCT1, FOSL2,
SPRR2A, SPRR2E, SPRR1A, UNC93A, RSPO4, SPRR1B, IGHV3-65, TRBJ1-4, KRT6A, OTX1, PRX, KRT6C, KRT16, KRT4, IRF4, OR4A16, SOD3, KRT16P4, DEFB4A, RP11-511B23.4, RHOU, DEFB4B, TMEM45B, RAB28P3, AL365273.1,
KRT6B, SMIM10, CRYGD, OVOL2, CHRM3, DCN, OR4A12P, SLC13A4, AOC2, IGHV3OR16-8, SPRR2D, TMEM273, AC013461.1, SYNPO2, NAMPT, ITPR1, ELF1, MT1CP, AOC3, CTC-518B2.8, FMO2, ATP1B3, RP11-433C9.3, RP11-96J19.1, CXCL14,
CFD, PKP3, ANP32BP2, IL18, PTGFRN, LEPR, AC007742.3, ELOCP26, CSF3, F5, RP11-483E23.5, IRAG1, SDR16C5, PLCB4, KDSR, TXNIP, VSIR, PLPP1, GBP2, GPHA2, CERS3, RAET1L, F11R, CHMP1B, MT1A,
FOXD3, HGD, OTOP2, RNASEH2CP1, KIF13A, CH17-212P11.5, CHMP2B, ESYT2, FAM110C, ALS2CL, GRP, SAA2, CAST, PTP4A1, PTGES, PPP1R12B, CLDN17, BOLA3P2, TRAV8-4, EPS8L1, C6orf132, POU5F1P7, PRYP4, YWHAEP7, PRRG4
